Organism: Homo sapiens
Source: PanelApp Australia gene panels (green: diagnostic grade; amber: borderline; red: low evidence) (part 3 of 4)

Genes on the panel, continued:
- MPEG1: green, (monoallelic; Immunodeficiency 77, MIM# 619223) PMID:33224153 PMID:33692780
- MPIG6B (megakaryocyte and platelet inhibitory receptor G6b): green, (biallelic; Thrombocytopenia, anemia, and myelofibrosis, MIM# 617441)
- MPL: green, (both monoallelic and biallelic; Myelofibrosis with myeloid metaplasia, somatic, MIM#254450; Thrombocythemia 2, MIM#601977, AD, SMu) PMID:28955303 PMID:26423830
- MPO: amber, (biallelic; myeloperoxidase deficiency MONDO:0009694) PMID:7904599 PMID:39087142
- MRTFA: green, (biallelic; Inborn error of immunity, MONDO:0003778, MKL1-related) PMID:32128589 PMID:26224645
- MS4A1: amber, (biallelic; Immunodeficiency, common variable, 5, MIM# 613495) PMID:20038800
- MSH6 (mutS homolog 6): red, (biallelic; Mismatch repair cancer syndrome 3 MIM#619097; constitutional mismatch repair deficiency) PMID:22250089 PMID:32048120
- MSN: green, (x-linked; Immunodeficiency 50, MIM#	300988) PMID:27405666; (x-linked; Immunodeficiency 50, MIM# 300988) PMID:27405666
- MTHFD1: green, (biallelic; Combined immunodeficiency and megaloblastic anemia with or without hyperhomocysteinaemia MIM # 617780; Decreased Ig levels) PMID:32414565 PMID:19033438
- MVD: green, (monoallelic; Porokeratosis 7, multiple types, MIM# 614714; Nonsyndromic genetic hearing loss MONDO:0019497, MVD-related, AR) PMID:30942823 PMID:33491095
- MVK: green, (unknown); (both monoallelic and biallelic (but biallelic mutations cause a more severe disease form); Hyper-IgD syndrome (MIM#260920); Mevalonic aciduria (MIM#610377)) PMID:29047407 PMID:26409462
- MYB: amber, (monoallelic; combined immunodeficiency, MONDO:0015131) PMID:20130238 PMID:27577878
- MYD88: green, (biallelic; Immunodeficiency 68, MIM# 612260) PMID:18669862 PMID:20538326
- MYH9: green, (monoallelic; Macrothrombocytopenia and granulocyte inclusions with or without nephritis or sensorineural hearing loss, MIM# 155100) PMID:10973259 PMID:10973260
- MYOF: amber, (monoallelic; Hereditary angioedema-7 (HAE7), MIM#619366) PMID:32542751 PMID:40797221
- MYSM1: green, (biallelic; Bone marrow failure syndrome 4, MIM#618116) PMID:24288411 PMID:28115216
- NAF1: green, (monoallelic; Pulmonary fibrosis and/or bone marrow failure syndrome, telomere-related, 7, MIM# 620365) PMID:27510903
- NBAS: green, (biallelic; Haemophagocytic lymphohistiocytosis (HLH), MONDO:0015541) PMID:35902954; (biallelic; Short stature, optic nerve atrophy, and Pelger-Huet anomaly MIM#614800; Infantile liver failure syndrome 2 MIM#616483) PMID:26073778 PMID:26286438
- NBEAL2: green, (biallelic; Gray platelet syndrome, MIM# 139090) PMID:21765412 PMID:21765411; (biallelic; Gray platelet syndrome, MIM# 139090; Immune dysregulation)
- NBN: green, (biallelic; Nijmegen breakage syndrome, MIM#251260; Aplastic anemia, MIM#609135); (biallelic; Nijmegen breakage syndrome, MIM#251260)
- NCF1: green, (unknown); (biallelic; Chronic granulomatous disease 1, autosomal recessive, MIM# 233700) PMID:2011585 PMID:11133775
- NCF2: green, (biallelic; Chronic granulomatous disease 2, autosomal recessive, MIM# 233710) PMID:7795241 PMID:10498624
- NCF4: green, (biallelic; Granulomatous disease, chronic, autosomal recessive, cytochrome b-positive, type III MIM#613960) PMID:19692703 PMID:16880254
- NCKAP1L: green, (biallelic; immunodeficiency 72 with autoinflammation	MONDO:0033551) PMID:32647003; (biallelic; Immunodeficiency; Immune dysregulation) PMID:32647003
- NCSTN: green, (monoallelic; Acne inversa, familial, 1 MIM#142690) PMID:20929727 PMID:21412258
- NFAT5: amber, (monoallelic; Immune deficiency disease, MONDO:0003778, NFAT5-related; Recurrent infections) PMID:25667416 PMID:36238298
- NFATC1: amber, (biallelic; Inborn error of immunity, MONDO:0003778, NFATC1-related; Combined Immune deficiency)
- NFATC2: amber, (biallelic; Lymphoproliferative syndrome, MONDO:0016537, NFATC2-related) PMID:35789258 PMID:38427060
- NFE2 (nuclear factor, erythroid 2): amber, (biallelic; thrombocytopenia MONDO:0002049, NFE2-related) PMID:31951293
- NFE2L2: green, (monoallelic; Immunodeficiency, developmental delay, and hypohomocysteinemia, MIM#	617744; Recurrent respiratory and skin infection) PMID:29018201
- NFKB1 (nuclear factor kappa B subunit 1): green, (monoallelic; Immunodeficiency, common variable, 12 MIM# 616576; Normal-low IgG, IgA, IgM) PMID:26279205 PMID:32278790; (monoallelic; Immunodeficiency, common variable, 12 MIM# 616576)
- NFKB2: green, (monoallelic; Immunodeficiency, common variable, 10 MIM# 615577; Low serum IgG, IgA, IgM) PMID:24140114 PMID:24888602; (monoallelic; Immunodeficiency, common variable, 10 MIM# 615577)
- NFKBIA: green, (monoallelic; Ectodermal dysplasia and immunodeficiency 2 MIM# 612132; Ectodermal dysplasia) PMID:28597146 PMID:23864385
- NFKBID: red, (unknown) PMID:26973645 PMID:25347393
- NHEJ1 (non-homologous end joining factor 1): green, (biallelic; Severe combined immunodeficiency with microcephaly, growth retardation, and sensitivity to ionizing radiation, MIM# 611291; MONDO:0012650) PMID:16439204 PMID:16439205
- NHP2: green, (biallelic; Dyskeratosis congenita, autosomal recessive 2, MIM# 613987) PMID:18523010 PMID:31985013; (biallelic; Dyskeratosis congenita, autosomal recessive 2 MIM# 613987; Shortened telomeres) PMID:20301779 PMID:18523010
- NLRC4: green, (monoallelic; Familial cold autoinflammatory syndrome 4 - MIM#616115; Autoinflammation with infantile enterocolitis - MIM#616050) PMID:25217959 PMID:25385754 | amber, (monoallelic; Autoinflammation with infantile enterocolitis, MIM# 616050) PMID:25217959 PMID:25217960
- NLRP1: green, (both monoallelic and biallelic; Autoinflammation with arthritis and dyskeratosis, MIM# 617388); (both monoallelic and biallelic; Autoinflammation with arthritis and dyskeratosis, MIM#	617388; Palmoplantar carcinoma, multiple self-healing	615225) PMID:27965258 PMID:31484767 | red, (biallelic; Recurrent respiratory papillomatosis) PMID:31484767
- NLRP12: green, (monoallelic; Familial cold autoinflammatory syndrome 2 - MIM#611762) PMID:18230725 PMID:21360512
- NLRP3: green, (monoallelic; Familial cold inflammatory syndrome 1, MIM# 120100; Deafness, autosomal dominant 34, with or without inflammation, MIM# 617772) PMID:12032915 PMID:12483741
- NOD2 (nucleotide binding oligomerization domain containing 2): green, (both monoallelic and biallelic; {Inflammatory bowel disease 1, Crohn disease}	266600; {Yao syndrome}	617321) PMID:11385576 PMID:17804789; (both monoallelic and biallelic; Blau syndrome, MIM# 186580; {Inflammatory bowel disease 1, Crohn disease} 266600) PMID:15459013 PMID:11385576
- NOP10: amber, (both monoallelic and biallelic; Dyskeratosis congenita, autosomal recessive 1, MIM#224230; Pulmonary fibrosis and/or bone marrow failure syndrome, telomere-related, 9, MIM# 620400) PMID:17507419 PMID:32139460 | red, (biallelic; Dyskeratosis congenita, autosomal recessive 1, MIM#224230) PMID:17507419
- NOS2: red, (biallelic; Disseminated CMV disease) PMID:31995689; (biallelic; inborn error of immunity MONDO:0003778) PMID:31995689
- NOX1: amber, (x-linked; Inflammatory bowel disease, MONDO:0005265, NOX1-related) PMID:32064493
- NPM1: green, (monoallelic; radial ray defects; short stature) PMID:31570891
- NRAS: green, (monoallelic; autoimmune lymphoproliferative syndrome type 4 MONDO:0013767) PMID:39060684 PMID:17517660
- NSMCE3: green, (biallelic; Lung disease, immunodeficiency, and chromosome breakage syndrome, MIM#617241) PMID:27427983 PMID:40728043
- NUDCD3: green, (biallelic; Severe combined immunodeficiency; omenn syndrome)
- OAS1: green, (monoallelic; Immunodeficiency 100 with pulmonary alveolar proteinosis and hypogammaglobulinaemia, MIM#618042) PMID:29455859; (monoallelic; Immunodeficiency 100 with pulmonary alveolar proteinosis and hypogammaglobulinaemia, MIM#618042) PMID:34145065 | red, (biallelic; Multisystem inflammatory syndrome in children and adults MONDO:0035375) PMID:36538032
- OAS2: green, (biallelic; Autoinflammation and autoimmunity, systemic, with immune dysregulation 2, MIM# 621409) PMID:36538032; (biallelic; Autoinflammation and autoimmunity, systemic, with immune dysregulation 2, MIM# 621409)
- ORAI1 (ORAI calcium release-activated calcium modulator 1): green, (biallelic; Immunodeficiency 9, MIM# 612782) PMID:31448844
- OSM: green, (biallelic; bone marrow failure syndrome MONDO:0000159) PMID:39847438 PMID:40309776
- OSMR: green, (biallelic; Inborn error of immunity, MONDO:0003778, OSMR-related) PMID:40970115
- OSTM1: green, (biallelic; Osteopetrosis, autosomal recessive 5 MIM#259720) PMID:12627228 PMID:15108279
- OTULIN: green, (biallelic; Autoinflammation, panniculitis, and dermatosis syndrome, MIM#	617099) PMID:27523608 PMID:27559085; (monoallelic; Immunodeficiency 107, susceptibility to invasive staphylococcus aureus infection, MIM# 619986) PMID:35587511; (both monoallelic and biallelic; Autoinflammation, panniculitis, and dermatosis syndrome, autosomal dominant, MIM# 621030; Autoinflammation, panniculitis, and dermatosis syndrome, autosomal rec) PMID:27523608 PMID:27559085
- P2RY8: amber, (monoallelic; Systemic lupus erythematosus, MONDO:0007915, P2RY8-related) PMID:34889940
- PACSIN1: red, (monoallelic; systemic lupus erythematosis; vasculitis) PMID:36622335
- PALB2: green, (biallelic; Fanconi anaemia, complementation group N, MIM# 610832)
- PARN: green, (biallelic; Dyskeratosis congenita, autosomal recessive 6, MIM# 616353) PMID:25893599 PMID:26342108; (both monoallelic and biallelic; Dyskeratosis congenita, autosomal recessive 6, MIM# 616353; Pulmonary fibrosis and/or bone marrow failure, telomere-related, 4, MIM# 616371) PMID:25893599 PMID:26342108
- PAX1: green, (biallelic; Otofaciocervical syndrome 2 with T-cell deficiency, MIM #615560)
- PAX5: amber, (biallelic; Neurodevelopmental disorder MONDO:0700092, PAX5-related; Hypogammaglobulinaemia)
- PDCD1: red, (biallelic; Autoimmune disease with susceptibility to mycobacterium tuberculosis, MIM# 621004)
- PEPD: green, (biallelic; Prolidase deficiency, MIM#170100)
- PGM3: green, (biallelic; Immunodeficiency 23, MIM# 615816; PGM3-CDG, MONDO:0014353) PMID:30578875 PMID:31231132
- PI4KA: amber, (biallelic; Gastrointestinal defects and immunodeficiency syndrome 2, MIM# 619708) PMID:34415310
- PIK3CD: green, (both monoallelic and biallelic; Immunodeficiency 14B, autosomal recessive, MIM# 619281; Immunodeficiency 14A, autosomal dominant, MIM# 615513); (unknown); (both monoallelic and biallelic; Immunodeficiency 14, MIM# 615513) PMID:24136356 PMID:30018075
- PIK3CG: green, (biallelic; Immunodeficiency 97 with autoinflammation, MIM# 619802; Immune dysregulation) PMID:32001535 PMID:31554793 | amber, (biallelic; Immunodeficiency 97 with autoinflammation, MIM# 619802; Humoral deficiency)
- PIK3R1: green, (monoallelic; Immunodeficiency 36 MIM#616005); (monoallelic; Immunodeficiency 36, MIM# 616005); (unknown)
- PLCG1: green, (monoallelic; Immune dysregulation, autoimmunity, and autoinflammation, MIM# 620514) PMID:37422272 PMID:40862571
- PLCG2: green, (monoallelic; Common variable immunodeficiency; Autoinflammation, antibody deficiency, and immune dysregulation syndrome MIM#614878) PMID:31853824 PMID:32671674; (monoallelic; Hereditary susceptibility to infections, MONDO:0015979, PLCG2-related; Susceptibility to herpes virus); (monoallelic; Autoinflammation, antibody deficiency, and immune dysregulation syndrome MIM#614878) PMID:31853824 PMID:32671674
- PLD4: green, (biallelic; Systemic lupus erythematosus 18, MIM# 621369)
- PLEKHM1: green, (biallelic; Osteopetrosis, autosomal recessive 6 MIM#611497) PMID:17404618 PMID:32048120
- PLG: green, (monoallelic; Hereditary angioedema-4 (HAE4), MIM#619360) PMID:28795768 PMID:29548426
- PMM2: red, (biallelic; Congenital disorder of glycosylation, type Ia, MIM#	212065; Inflammatory bowel disease, hyperinsulinism, polycystic kidney disease) PMID:36773065
- PMS2 (PMS1 homolog 2, mismatch repair system component): amber, (biallelic; Mismatch repair cancer syndrome, MIM# 276300)
- PMVK: green, (both monoallelic and biallelic (but biallelic mutations cause a more severe disease form); Autoinflammatory syndrome, MONDO:0019751, PMVK-related) PMID:36410683
- PNP (purine nucleoside phosphorylase): green, (biallelic; Immunodeficiency due to purine nucleoside phosphorylase deficiency MIM# 613179; Autoimmune hemolytic anaemia) PMID:22132981 PMID:9122228
- POLA1: green, (x-linked; X-linked reticulate pigmentary disorder MONDO:0010523) PMID:27019227; (x-linked; Pigmentary disorder, reticulate, with systemic manifestations, X-linked, MIM#	301220) PMID:27019227
- POLA2: green, (biallelic; Telomere biology syndrome MONDO:0100137) PMID:39616267
- POLD1: green, (biallelic; Immunodeficiency 120, MIM# 620836; Low CD4 T cells) PMID:31629014 PMID:31449058
- POLD2: amber, (biallelic; Non-severe combined immunodeficiency due to polymerase delta deficiency MONDO:0800145; Low CD4 T cells) PMID:31449058 PMID:36528861
- POLD3: amber, (biallelic; Immunodeficiency 122, MIM# 620869) PMID:38099988 PMID:37030525; (biallelic; Immunodeficiency 122, MIM# 620869) PMID:37030525 PMID:36395985
- POLE: green, (biallelic; FILS syndrome, MIM# 615139; IMAGE-I syndrome, MIM# 618336) PMID:30503519 PMID:23230001 | red, (biallelic; MONDO:0002254 syndromic disease)
- POLE2: red, (biallelic; Combined immunodeficiency MONDO:0015131, POLE2-related) PMID:26365386
- POLR3A: amber, (monoallelic; varicella zoster infection MONDO:0005608) PMID:28783042 PMID:29728610; (monoallelic; Severe VZV infection) PMID:28783042 PMID:29728610
- POLR3C: amber, (monoallelic; varicella zoster infection MONDO:0005608) PMID:28783042; (monoallelic; Severe VZV infection) PMID:28783042
- POLR3F: red, (monoallelic; Immunodeficiency 101 (varicella zoster virus-specific), MIM# 619872) PMID:30211253
- POMP: green, (monoallelic; Combined immunodeficiency; Autoinflammation) PMID:29805043; (monoallelic; proteasome-associated autoinflammatory syndrome 2 MONDO:0054700) PMID:29805043
- POT1: green, (monoallelic; Telomere syndrome, MONDO:0100137, POT1-related) PMID:33119245
- POU2AF1: amber, (biallelic; Agammaglobulinaemia, MONDO:0015977, POU2AF1-related)
- PPL: green, (monoallelic; Eosinophilic esophagitis, MONDO:0005361) PMID:34815391
- PRF1: green, (unknown)
- PRIM1: green, (biallelic; Primordial dwarfism-immunodeficiency-lipodystrophy syndrome, MONDO:0859276) PMID:33060134 PMID:38773012
- PRKCD: green, (biallelic; Autoimmune lymphoproliferative syndrome, type III	MIM#615559) PMID:37794137; (biallelic; Autoimmune lymphoproliferative syndrome, type III, MIM# 615559; CVID 9) PMID:23319571 PMID:23666743
- PRKDC (protein kinase, DNA-activated, catalytic subunit): green, (biallelic; Immunodeficiency 26, with or without neurologic abnormalities MIM# 615966; Absent T and B cells) PMID:19075392 PMID:23722905
- PSEN1: green, (monoallelic; ?Acne inversa, familial, 3 MIM#613737) PMID:20929727 PMID:32048120
- PSENEN: green, (monoallelic; Acne inversa, familial, 2, with or without Dowling-Degos disease MIM#613736) PMID:20929727 PMID:21412258
- PSMA3: amber, (other; Proteasome-associated autoinflammatory syndrome 1 and digenic forms, MIM#256040) PMID:26524591
- PSMA5: red, (other; Inborn error of immunity, MONDO:0003778, PSMA5-related; PRAAS/CANDLE)
- PSMB10 (proteasome 20S subunit beta 10): green, (biallelic; Proteasome-associated autoinflammatory syndrome 5, MIM# 619175) PMID:31783057 PMID:37600812 | red, (monoallelic; Severe combined immunodeficiency, MONDO:0015974, PSMB10-related) PMID:38503300
- PSMB4: amber, (other; Proteasome-associated autoinflammatory syndrome 3 and digenic forms, MIM# 617591) PMID:26524591
- PSMB8: green, (both monoallelic and biallelic; Proteasome-associated autoinflammatory syndrome 1, MIM# 256040; MONDO:0054698) PMID:21129723 PMID:21881205
- PSMB9: green, (monoallelic; Proteasome-associated autoinflammatory syndrome 3, digenic, MIM# 617591; Proteasome-associated autoinflammatory syndrome 6, MIM# 620796) PMID:26524591 PMID:34819510
- PSMD12 (proteasome 26S subunit, non-ATPase 12): green, (monoallelic; Stankiewicz-Isidor syndrome	MONDO:0054591) PMID:39641441 PMID:35080150
- PSMG2: red, (biallelic; Proteasome-associated autoinflammatory syndrome 4, MIM#	619183; CANDLE syndrome) PMID:30664889
- PSTPIP1: green, (monoallelic; Autoinflammatory syndrome with cytopenia, hyperzincemia, and hypercalprotectinemia, MIMM# 601979; Pyogenic sterile arthritis, pyoderma gangrenosum, and acne, MI) PMID:11971877 PMID:34938582; (monoallelic; Pyogenic sterile arthritis, pyoderma gangrenosum, and acne, MIM# 604416; Autoinflammatory syndrome with cytopenia, hyperzincemia, and hypercalprotectinemia, MIM)
- PTCRA: green, (biallelic; Immunodeficiency 126, MIM# 620931) PMID:38422122
- PTEN (phosphatase and tensin homolog): green, (monoallelic; PTEN hamartoma tumor syndrome MONDO:0017623) PMID:30504085 PMID:33532886 | red, (monoallelic; Colitis) PMID:23962154 PMID:24882466
- PTPN1: green, (monoallelic; Type 1 interferonopathy of childhood, MONDO:0957408, PTPN1-related)
- PTPN13: amber, (biallelic; bone marrow failure syndrome MONDO#0000159, PTPN13-related) PMID:35643866
- PTPN2: green, (monoallelic; Autoinflammatory syndrome of childhood, MONDO:0957018, PTPN2-related); (monoallelic; Autoinflammatory syndrome of childhood, MONDO:0957018, PTPN2-related) PMID:32499645 PMID:27658548
- PTPRC: green, (biallelic; Severe combined immunodeficiency, T cell-negative, B-cell/natural killer-cell positive MIM# 608971; Hepatitis C virus, susceptibility to MIM# 609532) PMID:11145714 PMID:12073144
- PUS1: green, (biallelic; Myopathy, lactic acidosis, and sideroblastic anemia 1, MIM# 600462) PMID:25227147 PMID:17056637
- QSER1: red, (monoallelic; Neurodevelopmental disorder, MONDO:0700092, QSER1-related)
- RAB27A: green, (biallelic; Griscelli syndrome, type 2, MIM# 607624) PMID:10835631 PMID:10704277
- RAC2 (Rac family small GTPase 2): green, (monoallelic; SCID; recurrent bacterial and viral infections) PMID:32198141 PMID:31919089; (both monoallelic and biallelic; Immunodeficiency 73A with defective neutrophil chemotaxix and leukocytosis MIM# 608203; Immunodeficiency 73C with defective neutrophil chemotaxis and hypogammag) PMID:21167572 PMID:10758162; (biallelic; Neutrophil immunodeficiency syndrome, MIM# 608203; Common variable immunodeficiency) PMID:25512081
- RAD50: green, (biallelic; Nijmegen breakage syndrome-like disorder, MIM# 613078; Hypogammaglobulinaemia)
- RAD51: red, (monoallelic; Fanconi anemia complementation group R MONDO:0014986) PMID:26253028 PMID:26681308
- RAD51C: amber, (biallelic; Fanconi anemia, complementation group O, MIM# 613390) PMID:20400963 PMID:29278735
- RAG1: green, (unknown); (biallelic; Recombinase activating gene 1 deficiency MONDO:0000572) PMID:26689875 PMID:26186701; (biallelic; Recombinase activating gene 1 deficiency MONDO:0000572) PMID:16276422 PMID:18463379
- RAG2: green, (unknown); (biallelic; Recombinase activating gene 2 deficiency MONDO:0000573) PMID:9630231 PMID:11313270; (biallelic; Recombinase activating gene 2 deficiency MONDO:0000573) PMID:26996199
- RANBP2: green, (monoallelic; {Encephalopathy, acute, infection-induced, 3, susceptibility to} MIM#608033) PMID:19118815 PMID:25128471
- RAP1B: amber, (monoallelic; Thrombocytopenia 1 with multiple congenital anomalies and dysmorphic facies, MIM# 620654) PMID:35451551 PMID:32627184
- RASGRP1: green, (biallelic; Immunodeficiency 64, MIM#618534) PMID:29155103 PMID:28822832 | amber, (biallelic; Immunodeficiency 64	MIM#618534) PMID:29155103 PMID:39752212
- RBCK1: green, (biallelic; Polyglucosan body myopathy 1 with or without immunodeficiency MIM# 615895; muscular weakness) PMID:29260357 PMID:29695863
- RBM8A: green, (biallelic; Thrombocytopenia-absent radius syndrome, MIM# 274000)
- RBSN (rabenosyn, RAB effector): red, (biallelic; Myelofibrosis, congenital, with anemia, neutropenia, developmental delay, and ocular abnormalities, MIM#	620939) PMID:29784638
- RC3H1: amber, (biallelic; Relapsing HLH; Hemophagocytic lymphohistiocytosis, familial, 6, MIM#	618998) PMID:31636267 | red, (monoallelic; Inborn error of immunity, MONDO:0003778, RC3H1-related)
- RECQL4: green, (biallelic; Rothmund-Thomson syndrome MONDO:0010002) PMID:21143835 PMID:26064716
- REL: green, (biallelic; Immunodeficiency 92, MIM# 619652; Combined immunodeficiency) PMID:42117340 PMID:31103457
- RELA: green, (monoallelic; Mucocutaneous ulceration, chronic, MIM#	618287; Impaired NFkB activation) PMID:28600438 PMID:29305315; (monoallelic; Mucocutaneous ulceration, chronic, MIM# 618287; periodic fever, inflammatory bowel disease, JIA); (monoallelic; Mucocutaneous ulceration, chronic, MIM# 618287; Inflammatory bowel disease)
- RELB: green, (biallelic; Immunodeficiency 53, MIM#	617585; T cells: normal number, poor diversity, poor function) PMID:7834753 PMID:26385063
- REXO2: amber, (monoallelic; Type 1 interferonopathy of childhood, MONDO:0957408, REXO2-related)
- RFWD3: amber, (biallelic; Fanconi anemia, complementation group W, MIM#	617784) PMID:28691929 PMID:38058754
- RFX5: green, (biallelic; Bare lymphocyte syndrome, type II, complementation group C MIM# 209920; Bare lymphocyte syndrome, type II, complementation group E MIM# 209920) PMID:9401005 PMID:29527204
- RFXANK: green, (biallelic; MHC class II deficiency, complementation group B MIM# 209920; Bare Lymphocyte Syndrome, type II, complementation group B) PMID:12618906
- RFXAP (regulatory factor X associated protein): green, (biallelic; Bare lymphocyte syndrome, type II, complementation group D MIM# 209920; Low CD4+ T cells) PMID:9118943 PMID:32875002
- RGS10: red, (biallelic; Immunodeficiency; short stature) PMID:34315806 PMID:34339853
- RHBDF2: green, (biallelic; Pneumonia; Colitis) PMID:34937930
- RHOG: amber, (biallelic; Genetic HLH, MONDO:0015541, RHOG-related)
- RHOH: amber, (biallelic; {?Epidermodysplasia verruciformis, susceptibility to, 4}, MIM# 618307) PMID:22850876 PMID:27574848
- RIGI: green, (monoallelic; Lupus Nephritis, MONDO:0005556, DDX58-related)
- RIPK1: green, (monoallelic; autoinflammation with episodic fever and lymphadenopathy MONDO:0030018) PMID:31827280 PMID:31827281; (biallelic; Immunodeficiency 57, MIM#618108) PMID:30026316 PMID:30591564; (both monoallelic and biallelic; Immunodeficiency 57, MIM#618108) PMID:30026316 PMID:30591564
- RIPK3: amber, (biallelic; Hereditary susceptibility to infections, MONDO:0015979, RIPK3-related; Recurrent HSV encephalitis); (biallelic; Hereditary susceptibility to infections, MONDO:0015979, RIPK3-related) PMID:37083451
- RMRP: green, (biallelic; Cartilage-hair hypoplasia, MIM# 250250); (biallelic; Cartilage hair hypoplasia (CHH) MIM#250250; shortened limbs) PMID:16244706 PMID:21396580
- RNASEH2A: green, (unknown); (biallelic; Aicardi-Goutieres syndrome 4, MIM#	610333)
- RNASEH2B: green, (unknown); (biallelic; Aicardi-Goutieres syndrome 2, MIM#	610181)
- RNASEH2C: green, (biallelic; Aicardi-Goutieres syndrome 3, MIM#	610329); (unknown)
- RNASEL: amber, (biallelic; Multisystem inflammatory syndrome, MONDO:0035375, RNASEL-related) PMID:36538032 PMID:9351818; (biallelic; Multisystem inflammatory syndrome, MONDO:0035375, RNASEL-related)
- RNF168: green, (biallelic; RIDDLE syndrome MIM# 611943; Radiosensitivity) PMID:19203578 PMID:21394101
- RNF31: green, (biallelic; Immunodeficiency 115 with autoinflammation, MIM# 620632) PMID:26008899 PMID:30936877
- RNU4ATAC: green, (biallelic; Lowry-Wood syndrome MIM#226960; Microcephalic osteodysplastic primordial dwarfism, type I MIM#210710) PMID:32048120 PMID:26522830
- RNU6ATAC: green, (biallelic; Mendez-Johnson immunoneurologic syndrome, MIM# 621585) PMID:41808409 PMID:40975062
- RNU7-1: green, (biallelic; Aicardi-Goutieres syndrome 9 (MIM#619487)) PMID:33230297 PMID:35748970
- RORC: green, (biallelic; Immunodeficiency 42, MIM# 616622) PMID:26160376
- RPA1: green, (monoallelic; Pulmonary fibrosis and/or bone marrow failure, telomere-related, 6, MIM# 619767; Bone marrow failure) PMID:34767620
- RPA2: red, (both monoallelic and biallelic; Telomere syndrome, MONDO:0100137, RPA2-related) PMID:41703052 PMID:39231615
- RPL11: green, (monoallelic; Diamond-Blackfan anemia 7, MIM# 612562; MONDO:0012938) PMID:19061985
- RPL15: green, (monoallelic; Diamond-Blackfan anemia 12, MIM#	615550) PMID:23812780 PMID:29599205
- RPL17: green, (monoallelic; Diamond-Blackfan anaemia 22, MIM# 621262) PMID:39088281
- RPL18: amber, (monoallelic; Diamond-Blackfan anemia 18, MIM# 618310) PMID:32075953
- RPL26: green, (monoallelic; Diamond-Blackfan anemia 11, MIM#	614900) PMID:22431104 PMID:39268718
- RPL27: amber, (monoallelic; Diamond-Blackfan anaemia 16, MIM# 617408) PMID:25424902 PMID:38988374
- RPL31: amber, (monoallelic; Diamond Blackfan anaemia) PMID:25042156 PMID:25424902
- RPL35: red, (monoallelic; Diamond-Blackfan anemia 19, MIM# 618312)
- RPL35A (ribosomal protein L35a): green, (monoallelic; Diamond-Blackfan anemia 5, MIM# 612528; MONDO:0012925) PMID:18535205 PMID:32241839
- RPL5: green, (monoallelic; Diamond-Blackfan anaemia 6, MIM# 612561; MONDO:0012937) PMID:19061985
- RPL8 (ribosomal protein L8): amber, (monoallelic; Diamond-Blackfan anemia MONDO:0015253)

Panel: Immunological disorders_SuperPanel
Parent terms: is a Immunological disorders
